# RAG2 (recombination activating 2) (part 1 of 4)

Organism: Homo sapiens
Source: TFLink, small- and large-scale evidence

Targets (12249):
BCAT1, ZNF595, MCM6, DAPK1, CFAP70, PDRG1, CACNB3, GOLIM4, GALT, TERT, CSNK1G1, PPIP5K2, MEGF8, BTN3A3, PTPRS, B3GALNT2, DUSP7, DHX35, TMEFF1, PTPRA, FAM187A, TMEM126B, ADSL, C1GALT1C1L, ZNF135,
C2CD3, SKAP1, NDST2, GPR137B, RPL36A-HNRNPH2, LAS1L, RPAIN, BNIP3, EXOC5, MIMS2, GNG8, TMEM230, CNOT4, DNAJA2, USP53, EMX1, PNMT, ZBED4, DIAPH2, KCTD20, MTG2, STING1, KLHL23, GINS3, TMT1B,
KCNAB2, PTPN22, PSMD12, MAN1A1, COQ2, ADCY7, GIT1, PCCA, ILF2, BUB3, SPRTN, CFAP68, LSM10, POMT2, HSPB1, SGSM2, TMEM208, PHKB, KNOP1, ACACB, DDX11, ZNF540, SIKE1, THSD4, GTPBP3,
DUSP16, NDUFA6, DNASE1L1, ZCCHC17, RCE1, ZDHHC9, PHETA2, KPNA2, INTS11, H2AC4, SSR2, PLAG1, TSG101, E2F4, CCNO, TANC1, LAMP2, KMT2D, EMD, PHF19, ECSIT, FGFR4, SLMAP, BRMS1, HFM1,
TSR1, LUC7L3, ARHGAP17, TICRR, SLC40A1, ARNT, TRPC4AP, DBP, ANKRD20A3P, CMBL, IGF2BP1, PTPN1, USP27X, IFIH1, NT5M, PTEN, CMIP, PLEKHA5, HCFC2, GSTM5, ACP5, RCOR2, TRAIP, CD274, APOBEC3B,
URGCP, USP42, OPRM1, UAP1L1, PHYHD1, RCOR1, EIF1AD, GUCY1A1, TIPE2, GIPC2, ENDOV, IFNAR2, EIF4A1, DPP7, TIAM2, PDIA5, TOP1, SH3BP5, ST6GALNAC4, HES4, CENPN, ANKRD11, MAP2K1, NME1, SLC7A7,
RELCH, LYRM4, CHIC1, WDR81, SNTB2, ACER2, AANAT, ZFAND4, ITGAL, NKAPL, BAALC, HS1BP3, PRDX1, SEMA6C, TES, RGS14, TRBV3-1, WRAP73, TBX18, IRAK3, TEX261, CHST12, TOE1, MBOAT2, GLCCI1,
DOHH, PARP14, CFAP69, ZNF585B, UPF3A, POU2F2, VEGFA, RIMS2, CSNK1A1, NFKBIE, CPPED1, RPL26, HYLS1, WDR3, CDKN1B, HMGXB3, AGRN, DSG2, RASSF5, PAFAH1B3, ERCC6L2, GRK2, FAAP100, ZFYVE28, TTYH2,
NDUFA9, PEX5, PEX13, VMP1, RANBP1, DNAJC2, CTBP2, OOEP, LIN52, PRELID3A, TOPBP1, POLE3, FJX1, AATF, GRB14, STXBP4, DUSP6, ADA2, ZNF341, NPM1, PJA1, LRRC8B, EPS15L1, KIF3B, MRPL47,
PRRT3, DNAJC17, GRAMD4, RELA, PSMG4, STAT1, MRPS23, COL1A2, SARS1, SRCAP, ATP6V0D1, GTPBP8, FYTTD1, SEMA6B, TIMM10B, SMIM10L1, SRXN1, TCEANC2, FBXL18, RANBP3, CNNM2, SLC16A3, TFDP1, ETNK1, FLII,
NUP133, ARMC9, H2BC15, FOXK2, SLC26A2, CTDSPL2, DAGLB, RAD1, ROMO1, ABHD1, ZNF774, CHD7, SLC2A8, MSTO1, RPS17, CYP51A1, PSMD7, TM7SF3, AKAP1, LUZP1, DNM1L, ZNF649, CCDC141, JPT1, TOMM5,
NME4, COMMD9, BICD1, TENM3, CCND1, ACTR1A, MAP4K3, RPS6KA4, MED11, VWA5A, IFNAR1, HEATR3, PRRT1, PDCD11, LETMD1, TMEM94, C3orf18, THBS3, SLA, WBP2NL, RPL24, CAB39L, EEA1, TEF, STRBP,
DSN1, ENPP2, MRPL50, FOSB, ACVR2A, HDAC6, OSBP2, TMEM209, WDR31, CC2D2B, TUT1, ABCG2, BFSP1, MYC, GCA, BOLA1, SMCHD1, TMCO6, PSD3, MED20, ITGA2B, DHX9, AQP7, CHN2, CREG1,
JMJD6, KIF17, ARHGAP32, IGLV11-55, IRF9, RANBP6, HIPK3, GINS4, POLR1D, POLG2, RPS9, LRRC36, PROCA1, GNAI2, OPHN1, IFNGR2, PCDH1, NUDT2, TADA2B, DPYD, RAB27A, WASL, ZCCHC4, POLR2C, DDX42,
ZNF12, ZNF335, PSMB5, NDUFB2, KDELR1, B4GALT7, DAG1, TCF24, ZSCAN1, MRPL27, BPTF, DCLRE1B, TSPAN31, PUDP, RIPK3, NF2, PRKCD, APBA2, SANBR, CADM4, CHTF18, HSD17B6, RBFA, ZNF212, SMURF2,
APOOL, SLC25A17, LGR5, RENBP, NSMCE4A, REST, CHD8, IP6K1, M1AP, SLC27A2, PTPN6, KDM3B, TAX1BP1, CCDC38, BMP1, B3GNT5, TGS1, STEEP1, PWWP3A, NDUFA5, NIPAL4, PHF11, IMMP2L, NELFA, MOB1B,
ASIC4, DNMBP, FKBP1A, BCAR3, SYT5, GNA12, ZNF581, C8orf44, ARGLU1, IKBKG, SLC1A5, SPECC1L, ANKRD36, APC, SLC31A2, PDP2, TM2D1, ICE2, BIRC5, WDCP, CLTCL1, PITPNC1, RCAN1, RIPK2, MED8,
ZNF614, RCL1, EBP, PPARD, ANKFY1, ZNF25, ANK2, B4GAT1, RGS19, FN3K, RO60, ZNF232, CDHR3, IFI27L2, WDR54, SARAF, P4HB, FKBP10, UCK2, TOR1AIP2, RNASEH1, KBTBD6, E2F7, LIPA, BBS4,
SLC7A5, PEMT, INCENP, PLEKHG1, YIPF6, DNAJA3, CEP41, SVBP, TEX2, DUT, MED19, PPRC1, LRRC1, CHAMP1, CDC25C, ETV2, TMEM254, ADAT1, DENND10, TCP11L2, MAPK8IP1, PUS1, CLCN7, CDNF, RAB11FIP1,
CHCHD5, ARL5C, CYYR1, IRX3, P2RY8, RFX5, G2E3, FAM76B, USP40, MAP2K5, RPS21, MRPL35, SBF2, IL6R, NSD3, FGF9, AKR1D1, ARSK, FABP3, SRSF1, EPHA3, NEURL4, TXNL1, KIF2A, TRIM16,
RAF1, KPNA5, MPG, CORO2A, LIX1L, LIG4, NPC1, PPP1R3F, PPT2, UQCRC2, ANAPC13, PIK3R1, TBC1D7, DNAAF11, DGKZ, COL24A1, NTN1, ZFAND2B, DONSON, PDE2A, NOSIP, MEX3A, SOCS1, SWT1, TESPA1,
RAPGEF3, B4GALT1, PPIB, SYCE3, MFRP, EPHX3, DXO, SRP72, SMPD1, PARP1, ARL6IP4, RP1, LMBR1L, STRIP1, HMOX1, DDX39B, FN1, MLLT6, HSPH1, REL, ZNF358, ADAMTSL4, TAF1A, ACTA2, MAGED2,
B4GALT3, MAP4K4, SMIM29, ARRDC1, INSIG2, PFKFB3, TMSB10, ZBTB43, MRPL57, HSF1, MRPS30, DLK2, KANSL2, MDC1, ZNF414, SRSF2, RAMP2, CDC6, TSC22D1, PDCD2L, WDR18, CCL27, ZNF404, PFKM, ABR,
DVL2, RNF146, ANKRD34B, SLC39A8, STX8, UPP2, MDH1, CYRIB, STKLD1, WDFY2, STMP1, EEIG2, PITRM1, RGP1, SYCP2, RPL9, RMP64, RWDD1, LIMS2, EFCAB14, GPR6, PEX3, GRK1, NUDT4B, FARP2,
TMEM9, RINL, RIOK2, NUCKS1, TRIM2, NTN4, PLA2R1, PRIM2, C5, CLASP1, ZFHX3, RARA, BRSK1, ERG, WNT1, AOX1, DDIT4L, MARCHF3, ZNF287, MAVS, GPSM3, GCFC2, ADAMTS10, ZNF121, POLR1E,
TSNAX-DISC1, ZFHX2, PPP1R37, SMG6, STK38L, ZNF620, RAET1G, PCNX1, NUS1, SUPT16H, TTC29, TMEM266, ZNF384, ARFRP1, ELL, RPL23, SKP1, RRN3, LOXL4, APMAP, DEGS1, FAM120AOS, EP400P1, VTA1, CMAS,
BLMH, TXLNA, GLA, OSGEPL1, MED16, CCDC169, BAZ1B, LUC7L2, MRPL11, DYNC1I2, ADHFE1, CAB39, CCDC9, CRIP3, PATZ1, THBS1, C8orf88, LARP6, HSD17B4, MED4, PEAK1, PACC1, HMGA2, HEATR6, IL1RAP,
RACK1, ANXA7, EOLA1, FDXACB1, STAU2, ZNF771, COX6B2, VCP, CH25H, THEMIS, LMNTD2, PAIP2, B4GALNT1, PHLDB3, ELOF1, METTL17, JAKMIP1, HELQ, ASAH2B, SAMD12, TM9SF2, SETD6, TMEM229B, ANAPC7, RPS3A,
BLTP3A, NAA60, ACHE, PLK3, SNX9, GALNT7, ALG2, DHX33, ZNF582, PLEKHH1, MPRIP, KLC2, FAM3A, NEK8, IGFBP7, PDE4C, TMA16, PHRF1, DLGAP4, CIITA, TMEM107, ZMYM1, ETNK2, GPR3, HPDL,
PTGER4, LEPROT, PPP2R2B, MPPE1, DUSP11, LYSMD3, WIPI1, FXR1, FASTKD5, UHRF2, CHAF1A, AP1M1, DHX57, ATXN7, SLC68A1, HOOK3, BLOC1S3, THYN1, UBE2F, TEPSIN, CMC4, SEPTIN11, UBE2E1, ALAS1, PTGR3,
LPCAT4, PHF5A, CCDC175, KMT2A, CRISPLD1, NDUFAF2, CDH24, ATP5MG, DPPA4, RAD9B, THOC3, TP53I13, ZNF841, TMSB15A, SMAGP, TRAPPC10, POLQ, ZNRF3, ZNF182, HMCES, NDST3, SMKR1, FNDC3B, RHOT1, CYB5R3,
NRG2, AACS, TSSC4, ZP3, RCCD1, AARS2, PLBD2, YTHDF1, LBH, PUF60, ACTN3, TRBJ2-7, DBNDD1, AUH, IGSF8, FUBP1, SRRM1, PRAF2, ZNF217, IGHV1-24, GALNT4, THBS4, CIPC, PBXIP1, FAM24B,
CCDC107, GLI1, PFDN1, LIAT1, STOML2, TYW1, DPY30, PIGC, ATF7-NPFF, CEP89, MRPL46, COCH, LSM2, SOCS5, APBB2, SPRY2, MBOAT7, TMEM170A, TSLP, NCBP2, PSMA4, SLC7A3, COMMD1, MIER3, TTC19,
BFAR, HARS1, MMP11, KIF2C, ATP8A1, C1orf159, CDC37, NDUFV1, NEDD8, ROBO3, RGS9BP, CHFR, FLOT2, DET1, ZBTB38, APBB1IP, ZBTB39, HIPK1, SSNA1, TIA1, LHFPL1, FMR1, RAD21, RTN4R, MAP7,
UGT3A2, PRRC1, CENPP, ZNF576, GNPDA2, TOGARAM1, FAM124B, TSR2, VAV1, NAE1, C9orf78, ATP13A2, STX11, MEF2C, NRIP3, ABTB2, TRMT61B, LCORL, RIF1, SMG1, LIG3, NDRG1, CDR2, SPATA4, AP3M1,
UBTF, CRTAP, SACM1L, SQLE, TAFA2, SPRYD7, ZNF257, KIF5A, KCTD6, TTC13, SETD9, AIF1L, S100A6, RSPH1, DGCR2, SAV1, ZBTB35, INVS, TXNDC11, IFI44, OGDHL, WIF1, DZIP3, ZMYND11, ABHD14A,
TRGJP, ANKRD30BL, ESYT1, STAM2, SYT14, COTL1, FST, STARD3, CHAC1, NAP1L1, H2AC6, MORN1, ARMC8, CELF5, C11orf24, EXO5, PFN4, PRDX6, MTTP, RNASE4, RPL12, PDE5A, STARD10, POLD2, FAM221A,
YKT6, ZBTB1, WRN, SLC25A40, SLC10A4, TTPAL, ZNF565, ALG6, BRME1, PHF12, XPOT, BYSL, PPP2CA, CRPPA, RGPD8, ALS2CL, WAS, PPP1R13L, ZNF333, TMEM267, AP2M1, TEX10, NDUFS1, TROAP, SNAPC1,
NOP53, FBXO31, ADRA2A, CWF19L1, TFEB, ZNF681, PTP4A2, FBXO21, SPACA5, ABCA3, USP49, RGL4, NBPF9, CLNS1A, CAPG, GMCL1, CRCP, POM121, LEKR1, YBX2, SEC61B, BOD1, FGF20, ATN1, AMIGO1,
HAUS5, AKT1, REPS1, FAM185A, PHF10, RAB15, SDHAF1, MYL11, PACRGL, NOP9, PSAT1, GUK1, HSPA8, RNF25, USO1, ADM2, RPL10, CDH17, ZNF687, SEMA4D, C21orf91, MIA3, PARD3, WDFY3, RBM38,
PDE8A, CKS2, PHGDH, SPCS3, PEDS1-UBE2V1, SBF1, CLCN3, CCNYL1, ZNF835, ZNF345, PKMYT1, WDR55, AGBL5, SRFBP1, NBEA, MAPRE2, FGFR3, DEPTOR, MEX3B, BTBD1, ZNF331, AEBP2, CDK1, JMJD7, MTPN,
CLCN6, GPN3, HDDC3, SAMTOR, GID8, LAMTOR2, MLLT10, PARP16, GMDS, YME1L1, CAD, TSTD3P, SLC22A17, SURF4, GTF2H5, MAIP1, SKIDA1, AGL, PLCL1, CAMKK1, CGN, PRRC2C, ZNF407, SPEN, RASA1,
TUFM, ZNF45, CPSF1, CYB5D2, TRBJ2-6, ANKRD27, FUNDC1, MZT2A, MEN1, BBS9, ROCK2, DPH2, DTNBP1, MICU1, SLC7A6, SORL1, LRPAP1, CAMK1, NDUFB4, RNF8, CLDN16, ADPRM, LCP1, ETV3, NSMCE2,
ZNF268, CRELD2, AZIN1, MAPK6, OAF, BBS12, USP7, BKGD, PIGB, SUV39H1, ZNF385A, DCTPP1, TIMM22, COL6A1, KATNA1, ERBB3, LCLAT1, NUCB1, RND2, NFRKB, LMO1, PDE4D, SPTAN1, TRAV30, MTREX,
UFD1, KLHL25, CHCHD3, PARVB, KDM2A, TMEM256-PLSCR3, FCMR, NDUFB8, CD28, SNRPB2, AKAP8L, ANKS3, MALRD1, ADAT3, DOCK5, BCL10, DPP9, TSC22D2, TGIF1, CRABP2, NME3, UNC13D, NBPF1, VPS41, DAD1,
ARIH2, STT3A, BUD23, ZNF385D, RPL7L1, KHK, MYBL1, ZFP36, DCAF5, HDAC5, POLI, FOXP1, SUMF2, CDS2, GIT2, RBM39, SMPD4, DDIAS, ARF4, NDUFA8, BCKDHB, KCNH3, SPOP, IL12RB2, PDGFA,
UBB, TXNRD1, ZZEF1, PEX39, TRRAP, CD109, RPS15, MYOF, GPER1, WSB1, SLC35F5, BTBD9, BRAF, ZNF865, ZNF227, ATP6V0B, HGS, ATG4B, SARM1, ARHGEF7, PLOD1, C2orf68, MTRF1, CIMIP6, ZNF76,
CCDC28B, KCNQ4, FAM110C, GPR17, TBC1D15, VAT1, ATP5PF, HPS5, YEATS4, TRAV38-1, STON2, EPHX4, DOK1, FBRSL1, POLR3GL, MAP1LC3A, DHX29, VASH1, GTF3A, FIP1L1, FOXO3, PCLAF, KIFAP3, DTX1, SMIM26,
SPSB2, RPL5, DNAJB11, FANCC, RNF4, EMP3, ARMCX5, CLK3, XRCC6, MXD4, CLSPN, NEMP1, MIPEP, TTYH3, CNGA4, ZMYND15, DISP3, CCDC25, ZNF461, VWA8, ROGDI, USP22, GADL1, ESCO2, RPL36,
CCDC106, ZNF146, APOO, TUBGCP3, GET4, FAM50B, C1GALT1C1, PIP5K1A, RPL13, DYRK3, TRIM56, HJURP, SNF8, SLIT1, DNAJC8, ARB2A, MAPKAPK2, PPFIA1, HEBP2, MRS2, C5orf22, CLIC4, PNISR, PLEKHM1, ZNF155,
CRAT, RAB40C, RBM28, RAB9A, PGM3, ETFDH, GARIN5A, FOXO1, NEU3, CDON, ZNF350, PTBP2, SH2D7, LAIR1, CDK9, BMPR1B, DIS3L, PRR5-ARHGAP8, TPX2, SKI, PDP1, CLEC2B, CD2BP2, CSTF1, TRIM45,
ANAPC5, KRABD3, DHRS3, ZNF789, CAMK2D, ODF2, RPL31, ZNG1E, CELSR2, FOS, MGST3, RAD18, NNT, TPM1, C9orf72, TRAV38-2DV8, TKT, ZNF593, AP2B1, WBP1L, KANSL3, DUSP10, ZSCAN20, C2, SCFD1,
TRAF4, SLC67A2, BIVM, HINT2, ZNF439, DOK2, FCHO1, RBM23, RPL6, C8orf33, ANAPC16, ZNF585A, FZR1, BTNL9, TIMM23B, MATR3, CD99L2, LRRC57, LTO1, CCDC24, ZNF891, TRIM3, SNX16, REPIN1, IRF2BP2,
CYB5D1, PLEKHF1, PKNOX1, TRMT61A, ENSA, MGAT1, NOPCHAP1, CCDC134, PXMP4, PEG10, TOMM40, KRR1, CHUK, KIF14, PDIA6, QTGAL, TP53BP2, IMPACT, PIP4K2C, DCLRE1C, DBI, TDP2, SF3B3, VPS37B, NUP42,
KCNN4, TAF9, GPAA1, SERPINB1, RPUSD4, NDUFB1, CDH2, NEMP2, SYPL1, VPS39, MARCHF10, REXO4, RALGDS, KCNB1, IFT80, ROBO1, GPC2, NR1D2, HBEGF, ABCC1, MAP2, VILL, ARFIP1, EPAS1, TCF7,
ZDHHC18, TRAV8-2, TAF6, ITGAM, ZBED8L, MAST3, BLOC1S2, FAM161A, PEF1, DUSP14, FBXL5, BDH2, TBCD, SLC26A6, MKKS, IKBIP, ALKBH5, SCNM1, PINLYP, DENND6A, SNRNP40, ZNF441, MEF2A, KCNG3, ADCY9,
MXRA7, NDUFS7, CTDSPL, ABCC4, IFIT1, DUSP4, MARS1, SPART, ABCA7, ATP13A1, NR2F1, DAXX, MMP28, TTC31, RUVBL1, PRR7, S100A4, MAP3K6, NR1D1, TMEM71, RPAP1, CLCN5, MTFP1, EXOC3L1, TMEM150A,
IGLV3-9, RHBDD2, ICAM1, ZNF512, ETNPPL, POR, LRRN1, LACTB, RNF167, STX3, AHCTF1, MAP2K6, MED1, MAF, ZNF787, GUCD1, SPX, UCHL3, RSPH6A, AHSA2P, PGRMC2, SLC4A11, ZNF628, NUP35, RASD1,
SV2A, ELMO2, ITGB5, PDE4DIP, GOLGA5, LYPLAL1, EDEM2, RAB2B, CIAO2A, DEPDC1B, IER2, CENPM, SMG5, LDB1, IL17RE, DNTTIP2, PPME1, DNAI3, ARIH2OS, VASH2, NQO2, JPT2, TNFSF10, INTS1, PI16,
NR6A1, ZYG11B, EIF3I, SLC12A7, TRMT10A, ENTPD4, CECR2, PCBD2, HS3ST3B1, ACP6, PGBD1, KRT10, SNAI1, WDFY1, KRT8, BAIAP2, COPZ2, LENG1, ALKBH3, GDI1, EMC10, ECHDC2, ICA1L, NUMBL, PRKAR2B,
STMN1, SCAMP2, ITPR3, ERGIC3, PUM2, RUVBL2, DPY19L3, BRWD1, REC8, ZSCAN23, SSBP1, ZNF83, TBCC, LMF1, HEATR5B, PPP4R4, INPP5B, EIF5A2, BCL6, GLDC, SPESP1, NEK10, RAB8A, SKIL, N4BP2L2,
TCF12, RER1, TNFRSF1B, EIF2A, TBC1D5, SSB, ACOT9, COL16A1, UTP20, GNGT2, PRDX5, CCDC12, NXT1, ALG8, RPS2, OTUD5, FSCN1, RPS29, CSNK1D, PLXNB1, THAP1, GMEB1, TESK1, PRR14L, TOP3B,
PRR34, LIMD1, PCGF3, CASZ1, ERBIN, ATR, TRABD2A, DDX10, MYCBP, EPB41L4B, LIN9, HP1BP3, RFC5, CD300A, TTC1, FAM168A, PDGFRB, RASGEF1C, FAM47E, AP5S1, PYCR2, SLC4A3, SEC63, EXOC6, ARHGEF9,
CDK16, MRFAP1L1, USP30, IFT88, EPRS1, SPG7, STPG2, CNOT2, BRI3, ZNF493, TNNC2, TRIM35, RBBP9, ZNF473, PSMA1, UQCC3, STX18, FOSL2, SPG11, MCM8, MSL3, KAT7, ATAD3B, KBTBD8, GTF2H4,
AHCY, SECISBP2L, SHISA8, GAS2L3, LTBP3, RBX1, ZNF701, ANKRD13C, ELOVL4, ATP6V1D, IPO8, IGSF3, ZNF613, QSOX2, SLC25A14, FTSJ1, ATP11A, IPO4, EXTL2, ZNF558, DCAF16, RBM15, GTPBP2, ARL2-SNX15, DNAI1,
FAM149B1, RIMS3, COMMD4, POLR2G, ITGB1BP1, YTHDF3, SLCO4C1, TMCO1, NEK9, SLC25A43, STAU1, MYO1G, TIFA, NCKAP1L, DLEU1, B3GLCT, HUWE1, PORCN, ZNF684, NFIA, NUDT21, P2RX1, PSMD14, TPD52L2, KIF22,
TRAV21, ERICH6B, NR2C2AP, STRAP, TMEM129, BBS1, USP33, ZHX1-C8orf76, SOX30, CENPI, DCP1A, MAST4, MRE11, LSM11, SLC7A6OS, ZHX1, CD93, PAIP1, RSF1, RPRD1B, LTBP4, IQCB1, GRK3, PLSCR3, TNFSF14,
TCEAL8, PKD2, HIVEP1, ATG9B, SENP5, XPO6, MRO, DYNLL1, SLC35F3, ZNF140, RBM6, HHAT, ICOS, EEF1AKMT4-ECE2, ARPC1B, CIAO1, IGF2BP3, ARL8A, ZCCHC10, HSCB, SCRN2, COX7B, RFX1, SRRD, SNX6,
NLGN2, DNMT3A, CCDC82, SOX7, SYNGR4, ERI1, FBXW4, ABL1, USE1, JAK1, ATF3, SVIP, WDR87, HSPA1L, EREG, CA12, RPL17, AXDND1, FARSB, THRA, DECR1, AP3B2, DPH1, NPHP3, RNF38,
CDK17, ZBTB40, CALHM2, NSUN7, FCHSD1, RILP, CCDC69, SH3BP5L, CDKN3, MON2, PPIL2, GGCX, ZNF773, DNAJC24, PYCARD, FMNL2, SRRM3, NPHP1, DNAJB2, GET3, ULK3, GCHFR, TSTD2, ZNF420, LRRC23,
PIF1, CALN1, PCLO, MRPL37, CROCC, VPS13B, PIP4P1, F12, CDK7, GATD1, MAFA, MGA, RUBCN, LRP3, CFAP184, KIAA0586, CINP, YY1, PRPF3, TTLL4, RASA4B, MYO5A, SLC35G2, TRAV8-1, JUN,
SDHA, IDH1, HINT3, RPS10, ALDH1B1, ZNF285, ENOPH1, DCTN6, SLC35E2B, NSMCE3, VGLL3, APOBEC3G, KNL1, OPTN, EIF5, NCAPD2, SCYL1, DDRGK1, DAPK3, CTSH, PABIR2, AMER1, MPZL2, PIK3AP1, CEP290,
LRP10, ACAD9, PDSS2, DDX60, FBF1, WDR82, PTCRA, SPTB, COPS2, CEP85, SLC25A4, NCAPG, PIK3CG, DIAPH1, TTK, CLEC16A, GPHRA, RMDN1, GIMAP1, KAT2A, IPMK, GTF3C1, CCNDBP1, MRNIP, DCAF6,
EIF2AK4, ARPC4-TTLL3, SYTL1, SHF, GLS, DMAP1, TMEM14A, LRRN2, DRAM2, INPP5E, NDE1, KLF15, CHGB, TRAPPC2, FGFR2, BANK1, ZNF321P, MORN3, CCPG1, PRELID3B, AK2, CASP8, L2HGDH, CYP27B1, COMMD10,
ZNF416, RPE, FASTKD3, ADORA2B, FBXO33, CPLANE1, AKT3, EIF3H, VIM, ASGR1, C2CD5, TTC23, CPNE5, RRP12, CENPS, ACOX3, THOC1, ECRG4, LIMK2, NEU1, ATIC, RNF121, NME7, PHOSPHO2, ATF2,
SIRT5, MAEA, GTF3C5, PSMF1, PLA2G1B, PC, RGS17, TMCC1, RPL7A, POLR2H, FAM135A, DDX54, PCID2, MAP4K1, NTAQ1, PTPMT1, SOWAHC, ZNF562, CSTB, NUDT22, IDH2, C2orf42, ADRB1, STX17, MYO9A,
DDIT3, NR1I2, PON2, RAB20, GBA2, DNAJB13, ILKAP, PCNP, EIF3F, AGPAT5, PTGES3L, ZNF106, IL7R, G3BP1, CKAP2, ADAM22, OBSL1, MELK, NTNG1, AGAP2, ZNF395, NAT9, ADGRE5, PRR12, CCM2,
HNRNPUL2, MRPS7, FAM86B2, DDX49, SPTY2D1, TBCK, SAAL1, ZIC2, PIBF1, KAT6B, SPIN1, TMSB4X, RFX3, ZNF197, TMEM258, H2BC26, SLC41A2, HCRTR1, DNAJC13, FANCM, MXRA8, SUFU, ZNF365, IFT57, GFPT1,
NPR1, ZNF2, PLK4, CWC15, NOTUM, C5orf34, PKIG, CPT1A, PRSS12, ERG28, NFKBIZ, DLG1, GRB2, MLF2, SCN4B, TRPT1, SFSWAP, RBBP8, PIK3R2, APOBR, CSRP1, CACNG2, GAB3, TRAJ27, TCP1,
SCAF4, FAM222A, CENPX, SLC37A3, NBAS, SELENOK, SEC14L2, DHFR2, LAMB1, YAF2, ACKR2, KCMF1, ANKRD42, BZW1, H2BC4, PWWP2A, SLC25A12, TRAJ49, ZFPM2, APEX1, DNAJC5, MBD5, COPRS, WASHC4, GLB1,
RAVER2, NDUFV2, PDXK, PTP4A1, EEF1E1, HELZ, YTHDC1, ZMAT5, ZNF440, ATP6V1B2, MED17, ZNF888, TLR3, BPNT2, STXBP2, PALM, TRIM33, ALDH9A1, ISG20L2, ISOC1, SAC3D1, CITED2, G6PD, CYBC1, ZNF618,
PTPN23, CDKAL1, IRAK2, SLC25A39, CCDC74A, RBM22, NSD1, JMJD4, SUMO3, PLXDC1, MARCKS, DHODH, BDH1, ESAM, GPX7, UTRN, LRRC37A3, FAM227B, UBR2, NUAK2, RETNLB, SLC35B3, CTSL, TOR2A, OSBPL7,
SMOX, CARD8, NUCLEOLIN, ADPGK, ARMC10, EXOSC4, ANKMY2, ZNF316, PALLD, HRK, ZEB1, PML, PRKCG, PRKAB1, ERCC5, SNRPN, MCOLN2, TGOLN2, LDHA, TAF1B, TMEM130, KATNAL1, ZBTB34, NMNAT1, PPP1R3B,
MGRN1, PURB, ZNF800, TMEM216, DNAJB5, CRYZ, SYCE2, RETREG1, DNAJC12, GRAMD2B, TPI1, ZWINT, RSPH4A, PI4K2A, SLC5A3, SCO2, NDC80, TOX, CHMP1B, SYS1, HIF1AN, ELF1, DENND1C, ELAPOR2, NUP188,
ATP5F1B, VANGL2, PITX2, RREB1, CEP104, ZNF132, ZNF8, KMT2E, IFI35, CCDC43, TSC2, DVL3, TMED4, KDM5C, AMDHD1, HMSD, LRFN3, PIK3C2B, ORC4, NICOL1, PCBD1, CYB561, ABHD17A, DPAGT1, RPS6KA3,
GABBR1, ZNF18, RGS16, RND1, SMURF1, MRPL21, SLC35A3, PDE1B, ZNF302, SMC3, ENPP3, MCM4, FANK1, TAF1, DYDC1, ACBD5, BAK1, CMC2, MGAT4B, RNF150, RPN2, ADGRL1, ANKRD46, GLT8D1, OSR2,
CNEP1R1, TKTL1, PEDS1, SELENOF, TRGV4, STRN3, HSDL2, TAF2, CYP2J2, PLXNC1, ARIH1, INTS7, SEC61A1, KCTD3, SNCB, GSR, CCDC171, AGGF1, CALCB, POLR1B, BNIP1, AMPD3, PACSIN2, ASXL2, FAM221B,
GOLGA8A, PHF1, TMEM186, NSA2, MC5R, PSMA7, DEDD2, ATG10, TSEN34, RAB2A, ACSL4, NOC2L, SPRING, CFAP43, SFTA2, COL6A2, TENT5A, TRAPPC13, SON, KCTD9, PODN, EIF1B, NAB1, HYCC2, HTD2,
OAZ2, ZNF626, PGAM1, LY9, EGLN3, GSDMD, SCAMP5, IQSEC1, ENO1, MRPL22, QTRT1, ASH2L, C6orf120, POFUT1, ZKSCAN2, AUTS2, GRAMD1A, CALM2, STARD7, CHCHD2, EXOC8, COA1, USP5, NAGLU, RPS23,
RBM17, DNAAF1, ACTR1B, MPIG6B, TSPAN9, WDR47, RBAK, PPP1R42, ERCC6L, SLC38A1, IQCH, DENND11, H2AZ1, SUPT4H1, SEC16A, EMC6, MBD1, BRAP, RPS6KB1, ABCE1, MFSD1, CEP120, MAP1LC3B, VTN, SH2D5,
PPP1R11, IFITM2, ZNF764, WDR1, TNRC6A, SRM, UTP6, THAP11, PRPF6, GNA11, HMG20A, NARS1, C1D, GMFG, HCFC1R1, SPMIP8, ATAD3A, HK1, PIH1D2, KCNQ5, ZNF671, UBQLN2, ZNF66, MED22, CD302,
LEMD2, PHACTR2, HNRNPU, SCAND3, RHPN1, ERGIC1, TMEM131L, CASK, DHRS1, HSF2BP, KDM4C, UBA6, MRPS21, WNT2B, APIP, SAR1A, IFT43, CD63, SGCE, TMEM26, SERF2, UBE2D1, ZNF843, MRPL17, CFAP144,
MTURN, CRELD1, SLC22A16, EI24, RBM27, PCIF1, AFAP1, FERMT2, LRCH1, NCOA3, BRCC3, ZRANB3, PAK1IP1, HS6ST1, C11orf98, TBL2, WDR46, MR1, TRIM37, SNTG2, EDRF1, GPR108, NUP88, PIK3R4, JARID2,
EFCAB12, IL17RD, DUSP23, PRDX2, MAP4, ARPC1A, SLC45A4, ATP6V1G1, KIF5C, ALDH6A1, CD96, SLC35A1, ZDHHC24, NUDT16, TSEN54, S100PBP, SNRPA1, PRPF19, KCTD19, ZFP36L2, ZFPM1, CD79B, EPHX2, ERCC8, DHX15,
HEMK2, TBC1D30, CPXM1, ZNF519, TAF5, NRDC, GEMIN5, ESR2, TRAF6, ATMIN, EPDR1, RMDN2, HSD3B7, PPP1R13B, HOOK1, ZMPSTE24, PRCP, DHFR, LARP1B, GMPR, ZNF853, HSPA9, RAB11A, PEX1, FGF8,
PDLIM7, RFXAP, C17orf67, ITSN2, TRAV12-3, TRAV8-4, INTS6L, TRIM62, EIF4H, NFYB, TRIM67, TBC1D9B, BRD7, NCAM1, MLH3, UBA3, SRPK1, SBNO1, TM2D3, RAB37, AQP11, LMAN1, RC3H1, GNB4, TEX22,
ERFE, CLIC1, VIPR1, PHF14, ABHD5, EPM2A, URM1, NOL11, RAB22A, RPL18, FTSJ3, TRAPPC11, ZNF563, HDAC3, PPP1R12A, TRMO, UBE2J1, SLC22A5, BICRAL, TDRD7, SERINC4, SIGLEC15, NAPB, ARID2, GOLPH3,
IFT46, CFAP20, TRAJ48, CNOT3, DPH3, PHIP, MAP4K2, SHC1, TFPT, SPA17, ZNF142, GPR157, SLC66A3, FKBP9, YPEL3, SLF1, RBM10, TOLLIP, CFAP210, FEM1A, MBTPS1, TAF3, MTHFD2, PPARA, LRCH4,
CRIP2, MTPAP, MAOA, AVL9, KCNQ2, AHR, TPR, RNASE6, HSD17B14, SAE1, SNAPIN, RUNX1, ATXN3, TM9SF1, BPHL, PROSER1, RALGPS1, C2CD2L, RRM2B, ZFC3H1, TMEM169, DIPK2A, CDK20, RXRB, TDG,
LACTB2, SPTLC2, DACT3, GIMAP1-GIMAP5, ZFP91-CNTF, HMGN1, TNFSF12, ABCB9, ARFGEF2, DIS3L2, CBY1, CHM, RIPOR1, UFSP1, FAM222B, STARD4, BCL2L1, UQCC5, CHCHD4, FAM174B, ZNF526, USP46, CYP2R1, NCAPD3, ADAMTS6,
ANP32B, ANKRD10, JAG2, ATP6V1E2, SP110, LRRC61, CSNK2B, ERP29, SLC35F1, SOX12, DUS4L, FUT8, PPP4R1, PRKCZ, LIMK1, MRPS18C, MCM7, COL1A1, CEP250, B3GALT6, GALE, RALB, TGFB2, NMU, ZNF34,
MICAL1, ADAMTS7, KDM4D, MBD3, ALDH7A1, OGT, NAPRT, ARAP2, CCDC183, MOK, TXNDC15, ABHD16A, FXYD6, GNAT1, RASGRP3, LHFPL2, RING1, UNC5B, GTF2H3, ERV3-1, ME3, PFKFB2, RPA2, ROR1, KLHL5,
RNF175, MTF1, SLC10A3, SPINK2, PLEKHA1, RFX4, NDUFC1, ST20, FLNB, MAML3, RPA3, STXBP3, LARGE1, EXD1, MYLK, EIF4A3, ZNF587, ERLIN2, NDUFS3, OSTC, GNAO1, VSIG8, MRPS18A, SLA2, ZNF250,
HAUS8, TMEM243, HSPA4, FAAP20, FHL1, CLPB, IMP4, PLPP5, ZUP1, C19orf73, FRMPD1, SYK, SMIM14, PARK7, STX16-NPEPL1, CCNE1, ERP44, HMGCS1, NRDE2, RAB14, CDCA5, GBF1, POC1A, UPK3BL1, KANSL1L,
MTMR1, RLIM, ARL8B, SETD1B, NEK7, NSRP1, TASOR2, H6PD, TRAK1, MAPRE3, PTCH2, HEXB, HPGD, LEF1, TRAPPC3, PMM1, TCFL5, POLD4, DYRK1A, IL9R, RTKN2, BOLA3, LRRC28, CCDC13, NOVA1,
STXBP1, RAB4B, TAF4B, SEC31A, PCTP, ATF6, MFNG, MT1X, RSPH3, RAB5A, CTDSP2, MOB3B, ZBTB37, ISYNA1, ZFYVE27, SMUG1, RNF113A, PWP1, RMC1, TBX1, PROKR1, WDR43, TANK, UBE2D4, PTGES3,
RARRES1, PDS5A, PREB, TMC6, BEX3, ZNF550, ABCA13, ASB8, LRBA, TET3, CCNF, RPL34, RBM4, DIPK1A, SSBP4, PKP4, VAPB, KIF1C, COG4, DERPC, JOSD2, APBB3, COL27A1, CLDN23, ZNF267,
TMEM65, ZNF761, SLC6A6, ULBP2, NLRX1, CSRNP2, SHC4, POLR3C, CLPTM1, UBE2N, UBE2H, UBR4, IMPA2, ANLN, POMP, UTP15, IRF8, SNX8, LGALS8, TAF11, DDX52, ITGA4, VPS51, TSPAN2, COPS5,
LSM4, TNNI3K, GLRX5, CCDC142, ZNF738, FASN, EIF3J, CCDC152, APAF1, KIF13A, UQCRC1, CRKL, NUDCD2, PDXDC1, ADSS2, MTERF1, RPL35, GAB2, TACC3, PDCD4, MAT2A, HDAC2, FBLN1, SEC14L1, TBC1D25,
ZNF799, MINPP1, NUDT17, XPO5, PPP3CA, RFT1, ACY1, NUFIP2, NELFCD, NUDC, METTL9, HDAC4, MPZL3, LASP1NB, NDUFAF8, TMEM102, ZNF718, ADAR, FTO, DNAH1, PRDM1, CENPV, HSD17B11, KRABD4, SMARCD3,
FIGNL1, SLFN13, ATL1, PARP12, APLF, MON1A, GLT8D2, ERN2, C6orf52, FGFBP3, HOXA10, GATAD1, HLA-DOA, GCC2, SSC4D, MACF1, HLTF, PELI2, IPO5, CENPH, DGAT1, ADAP2, ZNF71, TPD52L1, ACAT1,
SLC25A30, NXF1, ST13, DNAJC4, JAK2, ABLIM3, CRIM1, RPL27, MYBBP1A, SEMA3F, TTC16, TMEM120A, GNL3L, KCTD1, NMUR1, TDRD3, ZNF625, CR1L, SUPT3H, SERINC1, BAMBI, GNA15, DAB2, IGHV1-69-2, CDK2AP1,
RRAS, NIBAN2, CGRRF1, CLCN2, MUTYH, SENP1, CREBL2, HSD17B7, NT5DC2, SCD5, ZNF391, SETDB1, P2RX5, ZNF788P, PLEKHA4, DTX4, CNBP, TECPR2, RBMS2, TRBV30, RIMOC1, BAHCC1, PTGDS, FEM1B, SP100,
WDR6, ZC3H4, HCCS, TTLL12, DNAJC18, FAM156A, COPB1, CHRNB4, ZCRB1, DAZAP1, SUV39H2, CHIT1, COMMD5, RPP40, OSTF1, ATF4, PIMREG, UBA7, SUB1, CSGALNACT2, CCDC85C, POU2F1, SLC16A6, AURKA, RAB42,
TARS3, TMEM218, VPS26A, SLC25A38, GTF2E1, RPF2, DPF3, TRMT112, DEPDC1, IFT20, GLYCTK, ABCD1, SYTL3, MARCHF5, TIMM44, SHOC2, VAV2, CUL2, HTATSF1, CNN2, HSD17B10, SCML1, MSRB3, TLE6, ZNF207,
KIF1B, KIFC2, ARL3, FNBP1, SHISA7, PHF23, UBALD2, DACH2, VPS35, CCDC61, LAGE3, PLIN2, ACTR3C, ERCC3, TSLIG2, CALU, PLOD3, PIGL, ZNF709, SYNE4, ATP5ME, SYNJ1, CBX2, KLHL24, C4orf36,
TRBJ1-4, XIAP, GNG7, DYNLRB1, PSKH1, TVP23B, ENTPD5, LARP4, NR2F2, EHHADH, MDH1B, CAAP1, ATG14, WDR27, COX11, RPS12, NELFE, SLC8A2, PMF1, TIGD3, MRPL38, TP53BP1, CROT, ABI2, MORC3,
DRG1, CIT, CPNE7, DCTN3, TXNDC5, G6PC3, SH3YL1, TMEM126A, RNF187, GPATCH8, FANCE, FNDC11, PIK3IP1, CCHCR1, ESPN, CLP1, FCSK, SDC1, MIB1, DUSP13B, POLR1H, RABL6, SNED1, COA8, NAXE,
RAB3IL1, CS, TRAPPC5, ZNF569, ATG13, PANK2, KHDC1, TRBV5-4, ZNF566, MYO1B, MRI1, FER, NUDT14, CCDC126, PHOSPHO1, ARAF, C5orf63, KLF5, ANK3, GCSAM, SYF2, CNOT10, HOPX, BCL7C, PITHD1,
HOXD8, MAFB, SMCR8, CYC1, RAC3, ADAM10, KLHL32, ZNF559, PXN, CFAP418, RSRC1, RPS15A, TP53INP1, BCL2L13, MAD1L1, USP15, ORC6, CHKA, SLC12A9, MFN1, ZNF675, QSER1, TAFA5, GAPDH, SF3B5,
PRKCQ, CCNK, PTPRN, ZNF674, BLVRA, PPM1B, DYRK2, MMS22L, ST3GAL3, NLGN4X, NCR3, RPS3, MYOZ3, ADD1, KIF23, ZNF81, OCEL1, CABYR, TAB2, RNGTT, RLIG1, RRP36, ZNF396, BATF3, RAB1B,
CATSPERE, PHF13, CNNM4, PTK6, LRRC8A, SETD1A, ELL2, CCDC120, DUS2, RNF214, LDHC, PANK1, MASP2, GRAMD1B, HECTD1, PIK3CB, CCDC28A-AS1, PPP6R2, SERP1, DDIT4, RTRAF, WDR37, FAN1, EPHB3, XRCC1,
CFAP410, MIER1, SERPINB6, METTL27, B9D1, MAP3K12, YEATS2, TULP4, GRINA, ANKDD1A, RPGR, TMEM200A, ZNF175, CYB5B, PM20D2, SCARB2, ZFP3, PDE12, CYTH3, SPMAP2L, MANBAL, C16orf86, SNUPN, TMEM116, BCAP31
